microRNA set: positive regulation of macromolecule biosynthetic process (GO:0010557)
Species: Homo sapiens
Database: miEAA, GO Annotations indirect mature

microRNAs (53):
hsa-let-7b-5p, hsa-let-7c-3p, hsa-miR-1185-5p, hsa-miR-122-5p, hsa-miR-1228-3p, hsa-miR-1236-3p, hsa-miR-124-3p, hsa-miR-1284, hsa-miR-130a-3p, hsa-miR-130b-3p, hsa-miR-130b-5p, hsa-miR-1323, hsa-miR-136-5p, hsa-miR-203a-3p, hsa-miR-20a-3p, hsa-miR-21-5p, hsa-miR-29a-5p, hsa-miR-301a-3p, hsa-miR-301b-3p, hsa-miR-3136-5p, hsa-miR-3183, hsa-miR-329-3p, hsa-miR-331-3p, hsa-miR-362-3p, hsa-miR-3666,
hsa-miR-374c-5p, hsa-miR-375-3p, hsa-miR-382-5p, hsa-miR-3941, hsa-miR-4295, hsa-miR-4439, hsa-miR-448, hsa-miR-4513, hsa-miR-454-3p, hsa-miR-4671-3p, hsa-miR-4723-3p, hsa-miR-4789-5p, hsa-miR-500a-3p, hsa-miR-503-5p, hsa-miR-548o-3p, hsa-miR-5581-3p, hsa-miR-5690, hsa-miR-589-3p, hsa-miR-603, hsa-miR-6515-3p, hsa-miR-655-3p, hsa-miR-6769b-3p, hsa-miR-6800-3p, hsa-miR-6804-3p, hsa-miR-6855-3p,
hsa-miR-6857-3p, hsa-miR-6872-3p, hsa-miR-8485
